ankyrin binding
Bos taurus, Gene Ontology annotations

Binding to ankyrin, a 200 kDa cytoskeletal protein that attaches other cytoskeletal proteins to integral membrane proteins.

Identifier: GO:0030506
Parent terms: is a cytoskeletal protein binding
Aspect: molecular function
Evidence codes: IEA electronic annotation

Genes annotated directly: enables, IEA (12):
- CDH1 (cadherin 1)
- KCTD6 (potassium channel tetramerization domain containing 6)
- NRCAM (neuronal cell adhesion molecule)
- PTPRC (protein tyrosine phosphatase receptor type C)
- RHBG (Rh family B glycoprotein)
- RHCG (Rh family C glycoprotein)
- SCN5A (sodium voltage-gated channel alpha subunit 5)
- SLC4A1 (solute carrier family 4 member 1)
- SLC8A1 (solute carrier family 8 member A1)
- SPTB (spectrin beta, erythrocytic)
- SPTBN1 (spectrin beta, non-erythrocytic 1)
- SPTBN4 (spectrin beta, non-erythrocytic 4)
